Transcription factor: MSANTD1 (Myb/SANT DNA binding domain containing 1)
Species: Homo sapiens
Database: ChEA3 tissue library, all tissues
Content: genes co-expressed with the factor in samples of this tissue

Co-expressed genes (300):
MRPS21, IZUMO2, TCF23, AP4S1, ZBTB8B, RP11-307A17.2, ZNF713, ISCA2P1, KCTD19, CA5A, FAM221A, TRIM73, USHBP1, SLC35E3, ZNF70, GNRHR2, C5AR2, MTND4P30, SLC9A4, TSLIG3C, OPHN1, ZNF793, HERC2P5, ZNF674, P2RX5-TAX1BP3,
YWHAQP5, MORN3, TMEM213, MCF2L2, ACBD7, GABPB2, ZBTB8A, OLA1P2, HERC2P8, ABCA9, ADGRD2, SAG, PCDHB1, OLA1P3, CSAD, ZNF556, RP11-169L17.3, OR7D2, NCMAP, OPRD1, AL354828.2, RP11-15G8.1, KRTAP9-6, NPFFR1, MSH6,
PPP5D1P, KCNG4, CTC-281F24.3, RP11-1348G14.1, HINFP, RILPL1, AC016712.1, RP5-1000K24.2, CNR2, C2orf92, PKD1L2, LRRC36, BCAS4, ZNF382, RP11-2I17.1, RP11-286N22.8, RP11-586D19.1, RP11-153I24.5, ATP1A4, CEACAM22P, CTD-2521M24.4, PAK4, HFE, ZNF716, HCAR1,
HRH4, ZNF891, CATSPERG, ZNF665, BNIP3P28, TMEM266, CMB9-22P13.1, ZKSCAN3, AP006285.1, AP006285.2, RPS6KA5, ZNF26, METTL21A, TMPRSS11BNL, RPP14, ZDHHC24, ZNF835, NUGGC, LRMDA, PTGES3L, DOC2A, ZNF785, AC019109.1, PDE4C, FAM227A,
AC110926.4, PDE6A, CCDC38, LRRC57, KIF6, LHFPL5, GSTT4, ZNF90P3, RP11-1016B18.1, SLC35A3, CCNB3P1, DOCK8-AS1, AC156455.2, CFAP97D1, RDH13, CTD-2547L16.3, RP11-648O15.1, TMEM105, KB-1980E6.2, RP3-499B10.3, DAND5, RP11-153M7.3, ZBTB25, FAR2P3, MPV17L,
PSPN, PRKN, LA16C-431H6.6, PRXL2C, KRT42P, RAD9B, POLN, KLHL33, LRTOMT, RP11-229P13.2, IDO2, ZNF99, ZNF500, UBXN2A, WBP2NL, CRX, TMEM236, RPL21P135, METTL2B, AL353898.1, GTF2IRD2, GTF2IP7, SPIRE2, TLCD2, ZNF850,
RIT2, VWA5B1, GRM1, CYP3A43, ZNF8, CARD14, OPA3, IHO1, PGBD4, CABP4, PLA2G4C, KRT18P59, GEMIN6, GABRG3, SH2D3A, ZNF554, FAAP24, CTD-3105H18.18, PCDHA9, RP11-111M22.2, ZNF788P, FOXL2NB, SPACA6, FUT2, SLC51A,
ATP8B3, FADS6, TMEM192, DHODH, MYCBPAP, C4orf36, RP11-10G12.2, ZNF283, CTD-2245F17.3, F2RL3, GPALPP1, C2orf81, AC073065.3, ZNF347, MPLKIP, ZNF774, C6orf141, CYP27C1, AC074019.2, TMEM239, CFAP92, TBX6, ZNF383, GSDMA, PDZD7,
ZNF431, PRSS27, TMEM116, TOGARAM2, EXD1, CD200R1L, ELOCP33, RP1-283E3.4, ZNF605, DISP2, DRAXIN, SEC14L6, ETFBKMT, FAM153CP, XKR9, TRAPPC2, PLA2G2C, RP11-347C12.3, ARHGAP28, ZNF626, IFT22, PLIN5, GOLGA8R, SEC14L4, RP11-208P4.1,
ZNF726, ZNF599, EFCAB11, DZANK1, ZNF273, CCDC122, RPL7P41, ZNF669, PEX26, CEP76, GALR1, DRC8, AC004953.1, RP1-34L19.1, SLC25A16, CDKL5, ZNF843, RP11-617J18.1, PCDHB13, ANKS4B, DAPK2, MDS2, SLC36A2, LYPD5, RP11-570L14.1,
ZNF506, BSND, TBXA2R, XPNPEP3, ZNF442, SPINK9, AC008565.1, ADAM29, RNFT2, MANSC1, C1orf167, SCLY, ASB18, TSSC2, DDX50P1, CRPPA, BTBD7P1, RP11-270M14.1, FRMPD1, LINC03042, RPLP0P2, TSLIG1, TIPE3, ABHD1, SMIM31,
ARHGAP22, PCDHA4, C15orf40, CRYBB2P1, NMNAT1, FER1L5, AC010287.1, RP11-339B9.1, RP1-217P22.2, SPRYD4, TRMT10B, POU5F2, AC009967.3, CIBAR1P2, TRIM72, SHE, UNGP1, SPRED3, RHBG, RAD51D, TMEM78, CHST12, RP11-566K19.12, PDE6B, XKR4
